Set: Anterior amygdalar area
Species: Mus musculus
Database: Enrichr library Allen Brain Atlas
Set type: genes expressed above or below the brain average in a brain structure
Resource: http://www.brain-map.org/

Up-regulated or higher (301):
Aadac, Aarsd1, Acvrl1, Acy1, Adgrf4, Aimp2, Aldh18a1, Aldh3b1, Alk, Ankmy2, Ankrd34a, Antxr2, Ap2m1, Armc7, Bnc1, Atp11b, Rad54l, Aurkb, Avp, B4galt2, Bcl9l, Bdh2, Blcap, C10ORF35, C12ORF50,
C16ORF95, C17ORF59, C1ORF228, C4ORF26, C4ORF47, Camk2d, Capn5, Carm1, Cav1, Cbx5, Ccl24, Ccnb1, Ccrl2, Cd300lf, Cdc42ep5, Cdkl4, Cdkn2c, Cdo1, Cep250, Chek1, Chmp4c, Cldn8, Cmtm7, Commd5, Cpa3,
Crtc2, Crygc, Cuzd1, Cxcl13, CYP3A7, Deup1, Dhcr7, Dhrs11, Disc1, Dlx6, Dpm3, Drc11, E2f2, Ebf4, Eefsec, Efhc1, Egln2, Eif2b2, Eif4enif1, Elfn1, Elmo1, Emx1, Engase, Eps8l1, Erlin1,
Ern2, Eya2, F2rl1, F8, Fahd1, Fbxo8, Fcer2a, Fhl1, Fli1, Fstl5, Gad2, Gadd45b, Galnt11, Galr1, Garin1b, Gata3, Gbx1, Get4, Gfod2, Gng13, Gngt2, Gnpat, Gp1bb, Gpr119, Gpr152,
Gpr83, Gpr88, Gps2, Grik1, Grtp1, Gtf2h1, Hand1, Higd1c, Hinfp, Hip1, Hnf1b, Hnf4g, Hoxb1, Hoxc10, Hpdl, Hspb8, Hyal3, Ift56, Il17a, Il1b, Il20, Il2rg, Il4ra, Ildr1, Ilf2,
Ilkap, Ino80, Insyn2a, ISY1-RAB43, Kazn, Kcnk13, Kdm4b, KIAA2022, Klhl10, Klhl36, Klhl5, Kmt5c, Kprp, Krt27, Krtcap2, Lamb3, Lck, Lcmt1, Lenep, Lhx6, Lime1, Lmo1, Lrrc25, Lrtm1, Lypd1,
Lysmd3, Magt1, Marcksl1, Marveld2, Mcm4, Mef2a, Mep1a, Mfng, Mlxipl, Mms22l, Mn1, Mrgprx2, Mri1, Mro, Mrpl27, Mrpl52, Mrps5, Msgn1, Myf6, Myh11, Myh4, Myo1g, N4bp1, Nab1, Necab1,
Necab2, Negr1, Nfxl1, Ngfr, Nme3, Npas4, Npc2, Npy2r, Nr1i3, Nr2f1, Nuak1, Nup160, Nyx, Ocm, Oma1, Opn1sw, Otof, Otud6a, Pabpn1l, Parp4, Pax6, Pbld1, Pbx3, Pcdh11x, Pde10a,
Pdgfrl, Pex5, Pfn3, Pglyrp3, Pgm5, Pias4, Pigm, Pir, Plekha1, Pnlip, Pnmt, Postn, Ppm1m, Ppwd1, Proc, Prr15l, Prss46, Psmb10, Psme1, Ptf1a, Pum1, Rab3b, Rassf7, Rbm6, Rcc1l,
Rhbdf2, Rmnd1, Rnf167, Rnpepl1, Ror2, Rps19, Rps6ka2, Rsph14, Rsph4a, Rtl3, Rufy1, Runx1t1, Rxrg, Samd4, Scn5a, Septin14, Sim1, Slain1, Slc13a5, Slc1a7, Slc22a1, SLC22A24, Slc25a26, Slc25a32, Slc31a2,
Slc52a2, Slc6a1, Slco4c1, Smagp, Smc5, Snip1, Spatc1, Sptlc1, Srd5a2, Ssbp2, Sstr1, Stxbp6, Sypl2, Tacr1, Tacr3, Tap2, Tceal9, Tcerg1, Tcl1, Tcp11x2, Tekt3, Tmem11, Tmem120b, Tmem128, Tmem213,
Tmem219, Tmem239, Tmem52, Tmem65, Tmem97, Tnfaip3, Tomm6, Tprg1, Trappc2l, Trib2, Trim26, Tsr2, Ucp2, UGT2B10, Umodl1, Unc13d, Vegfa, Vps11, Vrk2, Vwc2, Wdpcp, Wnt5a, Zfp354a, Zfp42, ZNF483,
Zswim1

Down-regulated or lower (300):
Paqr8 Rd3 C14ORF166 ZNF266 Kcp Dguok Kcnj11 Brdt Hormad1 Mettl1 Myb Mccc1 Xbp1 Il36a Jund Fam98b Fnip2 Xrn1 Sema4a Slc2a2 Pus7l Ssh1 Pla2g4f Or52b4 Zfp1
Syce1 Zw10 Apcs Rhpn1 Klrb1 Bysl Sec24b S100a4 Krt222 Adamts12 Ubxn11 Kcnh8 Tbc1d10c Slc7a13 Klhl34 Rttn A4galt Itfg2 Gnb3 Pcgf3 Spef1 Adgrd1 Abhd14a Tbc1d8b Fam170a
Sec11a Plg Tymp Sall3 Kcnj8 Med18 Abt1 TNFRSF10A Scand1 Iah1 Foxc1 Mapk15 Sgpl1 Asb5 Cnn3 Wnt6 Ralgapa1 Dytn Fsip2 Fam81b LOC101929469 Ccnl1 Slc5a8 Nbeal2 Arsj
Pudp Ostn Itpkb Map3k2 Llgl1 Clybl Smarcd2 Krt6b Hexim2 C12ORF65 Pusl1 Zcchc2 Gpx2 Sgo2a Ptprm Krt17 Ephb3 Or6k2 Pin1 Pnliprp1 Xpc CXORF23 Itgad Cstb Cdk5rap2
Alox15 Nt5dc1 Nipal1 C21ORF62 Cpd Dbx1 Tgfb1 Wnt7b Haus2 Ctif Xrra1 KIAA0391 Snx17 Ehmt1 Plxdc1 Zfp652 Prr18 Zswim5 B3galnt2 Zbtb4 Pdp2 Eya4 Gpr179 Galc Fbxw8
Snrnp35 ACSM2A C15ORF27 ZNF395 Tmem245 Tcf19 Dydc2 Crkl Lsm14b OR51T1 Prdm6 Or2b11 Ros1 Thsd4 Casp9 Bbs1 LOC102723899 Pnma5 Tonsl Tbx3 Prodh2 Cox4i2 Morn1 Fam169a Pptc7
Sowahb Rinl Psma5 Slc16a9 Mars2 Kcnk7 Kcnmb1 Fbxl17 Ccdc38 Stox1 Mthfd1 Adgrv1 Ugcg Setx Gfral ZNF519 Naaladl1 Nprl3 Col15a1 Rabgap1 Srd5a3 Veph1 Camsap1 Abcg8 Tektl1
Skic3 Or11h6 Sprr1a Dpm2 Pold4 Icmt Zdhhc16 Slc22a4 Gga3 Pgc Krt84 Dcun1d1 Xcr1 Best1 Slc35f4 Stk38l Upf2 Pafah1b3 Pla2g1b Eif1b Ltc4s Folr2 Hdx Ndufaf2 Sec24a
Fmnl3 Usp50 Tmem41a C10ORF88 Rhof Fam76a Rgs6 Hdhd3 Ydjc Acat2 Chchd4 Exosc1 Gpbp1l1 Rps6ka1 Ghr Kat5 Slc28a1 Zfp354b Fbxo11 C12ORF71 Septin2 Ninj2 Kifc3 Il17re Hecw1
Tpcn2 Mrpl34 Hus1b Snx9 Zbtb1 ZNF707 Pjvk Dand5 Rin3 Zbtb40 Chaf1b Tmem74 Stag2 Prkra Sema7a Cabp4 Il11ra1 Fgf23 Has2 Marchf11 Lig3 Hp Pola1 Gtf2a1 Sp1
Pabir2 ZNF804B Matn3 Il15ra Phlpp1 Gatad2a Rfx7 Mmaa Prom2 Hao2 Mkks Ruvbl2 Ntrk3 C11ORF97 Syt5 C22ORF23 Fut4 Etfb Snn Utp3 Aifm3 Casp8ap2 Arid5a Ociad1 Cel
Prmt7 Ak4 Cd300lg Nmral1 C17ORF74 Msx1 Eif3k Trpm5 Klhl38 Cebpg Zfp407 Zfp704 Jrkl Cd63 Pak1ip1 Ube3c Slc16a5 Cldn22 Mocs3 Pcid2 Zfc3h1 Tnks2 Slc22a15 Nkd1 Cib3
